Larsen-like syndrome, B3GAT3 type
Homo sapiens, Orphanet rare diseases and associated genes

Larsen-like syndrome, B3GAT3 type is a rare, genetic, primary bone dysplasia characterized by laxity, dislocations and contractures of the joints, short stature, foot deformities (e.g. clubfeet), broad tips of fingers and toes, short neck, dysmorphic facial features (hypertelorism, downslanting palpebral fissures, upturned nose with anteverted nares, high arched palate) and various cardiac malformations. Severe disease is associated with multiple fractures, osteopenia, arachnodactyly and blue sclerae. A broad spectrum of additional features, including scoliosis, radio-ulnar synostosis, mild developmental delay, and various eye disorders (glaucoma, amblyopia, hyperopia, astigmatism, ptosis), are also reported.

Identifier: ORPHA:284139
Parent terms: is a Congenital disorder of glycosylation with cardiac malformation as a major feature; is a Congenital disorder of glycosylation-related bone disorder; is a Primary bone dysplasia with multiple joint dislocations; is a Rare developmental defect with connective tissue involvement; is a Disorder of O-xylosylglycan synthesis

Associated genes (1):
- B3GAT3 (beta-1,3-glucuronyltransferase 3): disease-causing germline mutation(s), PMID:21763480
